Organism: Macaca mulatta
Source: Gene Ontology annotations
Aspect: biological process
Evidence codes: IEA electronic annotation

Genes annotated directly: involved in, IEA (7):
SH2D1A, KLRC3, RAB23, F6S178, LOC709790, CXCR2, KLRC2

GO term: cellular defense response
A defense response that is mediated by cells.
Identifier: GO:0006968
Synonyms: cellular defence response
Parent terms: is a defense response
